# prostaglandin-E synthase activity

Organism: Xenopus laevis
Source: Gene Ontology annotations
Aspect: molecular function
Evidence codes: IEA electronic annotation

Catalysis of the reaction: prostaglandin H(2) = prostaglandin E(2).

Genes annotated directly: enables, IEA (5):
- ptges.L (prostaglandin E synthase L homeolog)
- ptges.S (prostaglandin E synthase S homeolog)
- ptges2.L (prostaglandin E synthase 2 L homeolog)
- ptges3.L (prostaglandin E synthase 3 L homeolog)
- ptges3.S (prostaglandin E synthase 3 S homeolog)

Identifier: GO:0050220
Parent terms: is a intramolecular oxidoreductase activity
